Organism: Xenopus tropicalis
Source: Gene Ontology annotations
Aspect: molecular function
Evidence codes: IBA biological aspect of ancestor; IEA electronic annotation

Genes annotated directly (1):
- trit1: enables, IEA; IBA

GO term: tRNA dimethylallyltransferase activity
Catalysis of the reaction: adenosine(37) in tRNA + dimethylallyl diphosphate = N(6)-dimethylallyladenosine(37) in tRNA + diphosphate.
Identifier: GO:0052381
Synonyms: dimethylallyl-diphosphate:tRNA dimethylallyltransferase activity; tRNA N6-adenosine-37 dimethylallyltransferase activity
Parent terms: is a transferase activity, transferring alkyl or aryl (other than methyl) groups; is a catalytic activity, acting on a tRNA
